# EMC complex

Organism: Bos taurus
Source: Gene Ontology annotations
Aspect: cellular component
Evidence codes: IBA biological aspect of ancestor; IEA electronic annotation; ISS sequence or structural similarity

A transmembrane protein complex located in the endoplasmic reticulum (ER) involved in the insertion of newly synthesized proteins in the membrane of the ER. In S. cerevisiae, it has six members: EMC1, EMC2, AIM27, EMC4, KRE27, and EMC6.

Genes annotated directly (13):
- A0AAA9S9I6: part of, IEA
- EMC9 (ER membrane protein complex subunit 9): part of, IEA; IBA
- A0A3Q1NMV1: part of, IBA; IEA
- EMC7 (ER membrane protein complex subunit 7): part of, ISS; IBA
- LOC112447392 (ER membrane protein complex subunit 5-like): part of, IBA; IEA
- EMC10 (ER membrane protein complex subunit 10): part of, ISS; IBA
- MMGT1 (membrane magnesium transporter 1): part of, IEA; ISS; IBA
- EMC8 (ER membrane protein complex subunit 8): part of, IEA; IBA; ISS
- EMC2 (ER membrane protein complex subunit 2): part of, IEA; ISS; IBA
- EMC1 (ER membrane protein complex subunit 1): part of, IEA; IBA
- EMC3 (ER membrane protein complex subunit 3): part of, ISS; IBA; IEA
- EMC6 (ER membrane protein complex subunit 6): part of, IEA; IBA; ISS
- EMC4 (ER membrane protein complex subunit 4): part of, ISS; IBA; IEA

Identifier: GO:0072546
Parent terms: is a membrane protein complex; is a endoplasmic reticulum protein-containing complex; part of endoplasmic reticulum membrane
